# ZKSCAN5 (zinc finger with KRAB and SCAN domains 5)

Organism: Homo sapiens
Source: ChEA3, GTEx co-expression library
Content: the 300 genes whose expression follows the factor's most closely across GTEx samples

Co-expressed genes (300):
METTL6, ZKSCAN2, ZNF569, C10orf88, ERCC4, TRMT1L, MTNAP1, LRIF1, VPS33A, TAF5, SLC4A1AP, ZBED8L, GEMIN6, HYLS1, ZNF420, MKRN2, RNF34, C11orf68, THAP1, GSPT2, OBI1, LINC00662, MOCS3, RPP38, ZNF518B,
SLF1, SBNO1, MCMDC2, ZNF879, TLK2, SENP8, HARBI1, KBTBD4, FERRY3, CUL2, POLR2D, WDCP, PEX12, SLX4, PDRG1, RNF6, CKAP5, CEP63, ZNF222, PSPC1, ZNF614, KIAA0586, ESCO1, KLHL12, ZNF583,
GPANK1, ZIK1, GTF2E1, ZNF213, THUMPD3, CGRRF1, SAC3D1, RNF20, MED7, C7orf25, TRMT5, ADO, PHTF1, PPP2R3C, PSMC3IP, FAM216A, LETM2, ADNP-AS1, METTL13, THAP9, SMG8, ZNF555, CDKL3, C3orf38, MPHOSPH9,
ZBTB35, ZNF570, CCDC77, RABIF, C16orf86, TDRKH, C2orf42, ZNF200, UBFD1, CENPBD1P, TOPORS, DNAJC14, USP32, TTI2, CCDC126, TMEM81, ZNF546, PGP, ZKSCAN8P1, NEK4, PLD6, C18orf21, WDR24, ANKRD28, AMZ2,
ZNF565, RPL26L1, ZC3H18, MAD2L1BP, ZNF574, HDGFL2, CEP76, MSL3B, FAM53C, TIAM2, ZNF79, HAUS6, CNOT4, ZRANB3, FAM220A, ZNF281, NKAPL, AGGF1, KPNB1, PHF20, AMN1, POLR3F, AK6, FAM222B, LSM14B,
KLHL11, AFG1L, LINC00452, GCC1, BRAP, WDR53, NKAPD1, ZNF829, TIPIN, ZNF709, IGF2BP1, TBP, ZFP30, RMI1, ASH2L, ZNF653, ZNF132, MORC2, ZC3H10, DDHD1, MEMO1, ZNF473, TBC1D10B, PHAX, MRPL36,
TFIP11, AUNIP, PMS1, SLC35E4, ZNF668, HIRIP3, PTPMT1, ZNF547, VCF1, FBXL20, UBTD2, PIAS2, ORC3, GLRX2, MAP1S, SUV39H2, SNUPN, EDC3, ZNF233, POLB, RNF8, RNF216P1, ZC3HC1, ATP23, LZIC,
TLCD3B, DHX57, C9orf40, INTS6-AS1, ATG9A, TERF2, NDUFAF7, KLHL27, HENMT1, NGLY1, ZKSCAN4, FIP1L1, STK4-DT, ARL14EP, DIABLO, NRDC, ZNF576, ZSWIM1, ATRIP, RAE1, FBXL18, TDRD6, EDRF1, ERCC2, FSIP1,
MFF, APPBP2, JPT1, ZNF821, GDF9, KIAA1586, SPRTN, GLE1, ELP3, ZNF197, COPS3, CTNNA1, ZSCAN21, ZNF461, TRMT6, MIEF1, MROH8, MED1, KAT7, DNAJC9, MTMR9, METTL22, NFATC3, SENP2, DRG1,
SPDYE3, CABLES2, ASB7, NDUFV2-AS1, PDCD2L, CPSF3, ZRANB1, ZNF646, KATNA1, ZNHIT2, RPS6KC1, CUL1, MSANTD4, GEMIN2, SFR1, GID4, ZSWIM3, TNPO3, HDIP1, SCAND3, PANK2, PARS2, LY6G5C, CWC27, ZSCAN29,
LINC02693, BTBD18, TCEANC2, MTG2, GGPS1, DBF4B, RAD51D, TTBK2, CEP350, ZFP91, LINC02175, TRIP12, ZBTB6, PMS2CL, FUZ, CRNKL1, TBC1D31, C1orf50, UPF2, IFT70A, TBPL1, DCUN1D1, PIAS4, GIN1, SLC26A8,
VCPIP1, CEP170, SLC39A3, PKNOX1, RBBP5, C18orf54, EYS, PAFAH1B1, ZNF671, FAM50B, IFT56, THAP5, SUGP1, PPM1D, ABCA17P, ATP6V1E2, IQCC, HSPA14, ATXN7L2, ZNF790, TWNK, ACTR8, ASXL2, CD9, TRIM32
